Gene set: BIOCARTA_MSP_PATHWAY
Species: Homo sapiens
Database: MSigDB 2026.2.Hs, BioCarta pathways
Description: Msp/Ron Receptor Signaling Pathway

Members (6):
CSF1, MST1R, TNF, MST1, IL1B, CCL2
